Organism: Drosophila melanogaster
Source: FlyBase gene groups

Members (4):
CG1941 CG1946 Dgat2 mdy

Gene group: Diacylglycerol o-acyltransferases (DGAT)
Identifier: FBgg0001627
Parent terms: subgroup of Non-aminoacyl acyltransferases (NAAAT)
